# Gene regulatory network modelling somitogenesis 

Organism: Homo sapiens
Source: miEAA, miRPathDB WikiPathways mature

microRNAs (4):
hsa-miR-605-5p, hsa-miR-132-3p, hsa-miR-181a-5p, hsa-miR-146a-5p
